Disease: Abruzzo-Erickson syndrome
Species: Danio rerio
Database: Alliance of Genome Resources disease annotations
Description: A syndrome characterized by cleft palate, coloboma, hypospadias, deafness, short stature, and radial synostosis that has material basis in hemizygous mutation in the TBX22 gene on chromosome Xq21.1.
Identifier: DOID:0111826
Synonyms: ABERS; Charge-Like Syndrome, X-Linked; cleft palate-coloboma-deafness syndrome
Parent terms: is a X-linked monogenic disease; is a syndrome; is a Conductive Hearing Loss; is a Maxillofacial Abnormalities; is a Congenital Limb Deformities
Evidence codes: IEA electronic annotation

Associated genes (1):
- tbx22 (T-box transcription factor 22): implicated via orthology, IEA based on TBX22 (Hsa)
